GOBP_REGULATION_OF_APPETITE
Homo sapiens, MSigDB 2026.2.Hs, GO biological process

regulation of appetite

Exact source: GO:0032098

Members (30):
- GHSR (growth hormone secretagogue receptor)
- HTR4 (5-hydroxytryptamine receptor 4)
- NENF (neudesin neurotrophic factor)
- ADCY3 (adenylate cyclase 3)
- MC4R (melanocortin 4 receptor)
- MKKS (MKKS centrosomal shuttling protein)
- LEP (leptin)
- FBN1 (fibrillin 1)
- SCTR (secretin receptor)
- NPFF (neuropeptide FF-amide peptide precursor)
- GHRL (ghrelin and obestatin prepropeptide)
- SPX (spexin hormone)
- BBS2 (Bardet-Biedl syndrome 2)
- MGRN1 (mahogunin ring finger 1)
- CHRNB4 (cholinergic receptor nicotinic beta 4 subunit)
- AGRP (agouti related neuropeptide)
- UCN (urocortin)
- GFRAL (GDNF family receptor alpha like)
- NPY (neuropeptide Y)
- POMC (proopiomelanocortin)
- SCT (secretin)
- NOD2 (nucleotide binding oligomerization domain containing 2)
- BBS4 (Bardet-Biedl syndrome 4)
- PPARA (peroxisome proliferator activated receptor alpha)
- GDF15 (growth differentiation factor 15)
- CHRNA3 (cholinergic receptor nicotinic alpha 3 subunit)
- CARTPT (CART prepropeptide)
- GPR45 (G protein-coupled receptor 45)
- HTR2C (5-hydroxytryptamine receptor 2C)
- PTER (phosphotriesterase related)
